# positive regulation of triglyceride metabolic process

Organism: Mus musculus
Source: Gene Ontology annotations
Aspect: biological process
Evidence codes: IEA electronic annotation; ISO sequence orthology

Any process that increases the frequency, rate or extent of the chemical reactions and pathways involving triglyceride, any triester of glycerol.

Genes annotated directly (3):
- Cd36 (CD36 molecule): involved in, ISO
- Ldlr (low density lipoprotein receptor): involved in, IEA
- Apoh (apolipoprotein H): involved in, IEA; ISO

Further genes annotated to more specific terms (26):
- Abhd5 (abhydrolase domain containing 5)
- Acsl5 (acyl-CoA synthetase long-chain family member 5)
- Apoa4 (apolipoprotein A-IV)
- Apoa5 (apolipoprotein A-V)
- Apoc2 (apolipoprotein C2)
- Apoc3 (apolipoprotein C-III)
- Cnep1r1 (CTD nuclear envelope phosphatase 1 regulatory subunit 1)
- Ctdnep1 (CTD nuclear envelope phosphatase 1)
- Daglb (diacylglycerol lipase, beta)
- Dgat1 (diacylglycerol O-acyltransferase 1)
- Dgat2 (diacylglycerol O-acyltransferase 2)
- Fgf21 (fibroblast growth factor 21)
- Gpam (glycerol-3-phosphate acyltransferase, mitochondrial)
- Gpld1 (glycosylphosphatidylinositol specific phospholipase D1)
- Kat5 (K(lysine) acetyltransferase 5)
- Mfsd2a (MFSD2 lysolipid transporter A, lysophospholipid)
- Nr1h2 (nuclear receptor subfamily 1, group H, member 2)
- Nr1h3 (nuclear receptor subfamily 1, group H, member 3)
- Plin5 (perilipin 5)
- Pnpla2 (patatin-like phospholipase domain containing 2)
- Prkaca (protein kinase, cAMP dependent, catalytic, alpha)
- Rgn (regucalcin)
- Scarb1 (scavenger receptor class B, member 1)
- Slc27a1 (solute carrier family 27 (fatty acid transporter), member 1)
- Srebf1 (sterol regulatory element binding transcription factor 1)
- Tcf7l2 (transcription factor 7 like 2, T cell specific, HMG box)

Identifier: GO:0090208
Parent terms: is a positive regulation of lipid metabolic process; is a regulation of triglyceride metabolic process
Regulates: positively regulates triglyceride metabolic process
Child terms with annotated genes: positive regulation of triglyceride biosynthetic process (19); positive regulation of triglyceride catabolic process (10)
